microRNA set: FAM3C
Species: Homo sapiens
Database: miEAA, NPInter mature

microRNAs (86):
hsa-miR-101-3p, hsa-miR-106a-3p, hsa-miR-106b-3p, hsa-miR-1200, hsa-miR-1226-3p, hsa-miR-1227-3p, hsa-miR-1272, hsa-miR-130b-3p, hsa-miR-142-3p, hsa-miR-144-3p, hsa-miR-145-3p, hsa-miR-146b-3p, hsa-miR-147b-3p, hsa-miR-149-3p, hsa-miR-155-3p, hsa-miR-16-2-3p, hsa-miR-17-3p, hsa-miR-192-3p, hsa-miR-195-3p, hsa-miR-200a-3p, hsa-miR-20a-3p, hsa-miR-20b-3p, hsa-miR-21-3p, hsa-miR-2116-3p, hsa-miR-215-5p,
hsa-miR-216b-5p, hsa-miR-218-2-3p, hsa-miR-302f, hsa-miR-3143, hsa-miR-3145-3p, hsa-miR-3149, hsa-miR-3150a-3p, hsa-miR-32-3p, hsa-miR-323a-3p, hsa-miR-342-3p, hsa-miR-34a-3p, hsa-miR-34c-3p, hsa-miR-365a-3p, hsa-miR-374a-3p, hsa-miR-377-3p, hsa-miR-378a-3p, hsa-miR-4261, hsa-miR-4276, hsa-miR-4287, hsa-miR-4289, hsa-miR-429, hsa-miR-4311, hsa-miR-4315, hsa-miR-485-3p, hsa-miR-488-3p,
hsa-miR-494-3p, hsa-miR-500a-3p, hsa-miR-515-3p, hsa-miR-519d-3p, hsa-miR-524-3p, hsa-miR-525-3p, hsa-miR-526b-3p, hsa-miR-548a-3p, hsa-miR-548a-5p, hsa-miR-548b-3p, hsa-miR-548c-3p, hsa-miR-548d-3p, hsa-miR-548e-3p, hsa-miR-548f-3p, hsa-miR-548h-5p, hsa-miR-548i, hsa-miR-548j-5p, hsa-miR-548l, hsa-miR-548w, hsa-miR-548x-3p, hsa-miR-551b-3p, hsa-miR-559, hsa-miR-576-3p, hsa-miR-577, hsa-miR-582-3p,
hsa-miR-590-3p, hsa-miR-603, hsa-miR-625-3p, hsa-miR-670-3p, hsa-miR-766-3p, hsa-miR-769-3p, hsa-miR-802, hsa-miR-874-3p, hsa-miR-92a-1-5p, hsa-miR-93-3p, hsa-miR-944
